# protein-tRNA adaptor activity

Organism: Bos taurus
Source: Gene Ontology annotations
Aspect: molecular function
Evidence codes: IBA biological aspect of ancestor

The binding activity of a protein that brings together another protein and a tRNA, permitting those molecules to function in a coordinated way.

Genes annotated directly (1):
- THUMPD1 (THUMP domain containing 1): enables, IBA

Identifier: GO:0180014
Parent terms: is a protein-RNA adaptor activity
